UBXN2B (Homo sapiens): relations recorded in curated interaction databases

UBXN2B interacts with ACTR6 (IntAct/BioGRID) [PMID 26186194, 28514442, 33961781]; ASPSCR1 (IntAct/BioGRID) [PMID 26186194, 26389662, 28514442, 33961781]; CDC42BPB (IntAct/BioGRID) [PMID 26186194, 26389662, 28514442, 33961781]; CRX (IntAct/BioGRID) [PMID 25416956]; ETV6 (BioGRID) [PMID 32296183]; FAF1 (BioGRID) [PMID 26389662]; FAM89A (IntAct/BioGRID) [PMID 28514442, 33961781]; FANK1 (IntAct/BioGRID) [PMID 26186194, 28514442, 33961781]; FAS (BioGRID) [PMID 34917906]; FOXP1 (BioGRID) [PMID 32296183]; GSK3B (BioGRID) [PMID 26389662]; HSPBP1 (BioGRID) [PMID 26389662]; INCA1 (IntAct/BioGRID) [PMID 25416956, 32296183]; KLHL36 (BioGRID) [PMID 26389662]; LACTB (BioGRID) [PMID 26389662]; MEOX1 (IntAct/BioGRID) [PMID 25416956]; MEOX2 (BioGRID) [PMID 32296183]; NGLY1 (IntAct/BioGRID) [PMID 25416956, 31515488, 32296183]; NIF3L1 (BioGRID) [PMID 26186194]; NLRP12 (IntAct) [PMID 32226298]; NSFL1C (BioGRID) [PMID 33961781]; PAX5 (IntAct/BioGRID) [PMID 32296183]; PAX6 (IntAct/BioGRID) [PMID 32296183]; PIN1 (IntAct/BioGRID) [PMID 32296183]; PPP1CA (BioGRID) [PMID 26389662].
UBXN2B interacts with PPP1CB (BioGRID) [PMID 26389662]; PPP1CC (BioGRID) [PMID 26389662, 30344098, 33961781]; PPP1R11 (IntAct/BioGRID) [PMID 26186194, 26389662, 28514442, 30344098, 33058883]; PPP1R3A (BioGRID) [PMID 33058883]; PPP1R7 (IntAct/BioGRID) [PMID 26186194, 26389662, 28514442, 30344098, 33058883, 33961781]; PRSS48 (BioGRID) [PMID 33961781]; PSMB10 (BioGRID) [PMID 35271311]; SEC24A (BioGRID) [PMID 26389662]; TRAF2 (BioGRID) [PMID 26389662]; UBR2 (BioGRID) [PMID 26389662]; UBXN6 (IntAct/BioGRID) [PMID 32296183]; VAT1L (IntAct/BioGRID) [PMID 25416956]; VCF1 (IntAct/BioGRID) [PMID 26186194, 26389662, 28514442, 32296183, 33961781]; VCP (IntAct/BioGRID/HPRD) [PMID 17141156, 18775313, 25416956, 25775548, 26186194, 26389662 and 8 more]; VCPIP1 (IntAct/BioGRID) [PMID 19615732, 26389662]; XAF1 (IntAct/BioGRID) [PMID 32296183]; ZNF521 (BioGRID) [PMID 32296183].
UBXN2B is in a complex with VCP (IntAct) [PMID 14681455, 28819009, 33058883, 36825201, 37264685].